# IGHG1

Organism: Homo sapiens
Source: Enrichr library BioPlex 2017
Set type: proteins that physically interact with the named protein or belong to its complex
Resource: http://bioplex.hms.harvard.edu/

Genes (19):
ABRAXAS2, ALDH2, ALDH3A1, ASCC1, CA8, CDK15, CYP3A5, DDX19B, DDX31, GDPD1, HSD17B10, PDE4DIP, SNX27, SUSD3, TBC1D22B, TFG, UGT1A10, ZNF354C, ZSCAN20
